Organism: Homo sapiens
Source: Enrichr library Enrichr Users Contributed Lists 2020
Set type: gene lists contributed by users
Resource: https://maayanlab.cloud/Enrichr

Genes (73):
- GNG3 (G protein subunit gamma 3)
- CD55 (CD55 molecule (Cromer blood group))
- PRDX5 (peroxiredoxin 5)
- APOE (apolipoprotein E)
- STIM1 (stromal interaction molecule 1)
- STMN3 (stathmin 3)
- APC (APC regulator of Wnt signaling pathway)
- CTSB (cathepsin B)
- NDUFA10 (NADH:ubiquinone oxidoreductase subunit A10)
- CDC42 (cell division cycle 42)
- CDA (cytidine deaminase)
- ANXA2 (annexin A2)
- AGTPBP1 (ATP/GTP binding carboxypeptidase 1)
- DUSP15 (dual specificity phosphatase 15)
- TMEM45B (transmembrane protein 45B)
- LY86 (lymphocyte antigen 86)
- LDB2 (LIM domain binding 2)
- BEX3 (brain expressed X-linked 3)
- NDUFB5 (NADH:ubiquinone oxidoreductase subunit B5)
- SLC24A2 (solute carrier family 24 member 2)
- COL4A1 (collagen type IV alpha 1 chain)
- ARHGEF10 (Rho guanine nucleotide exchange factor 10)
- HECW1 (HECT, C2 and WW domain containing E3 ubiquitin protein ligase 1)
- VPS13D (vacuolar protein sorting 13 homolog D)
- SLC7A2 (solute carrier family 7 member 2)
- FMR1 (fragile X messenger ribonucleoprotein 1)
- SNHG11 (small nucleolar RNA host gene 11)
- DMXL1 (Dmx like 1)
- CALCA (calcitonin related polypeptide alpha)
- MAP2 (microtubule associated protein 2)
- DGKH (diacylglycerol kinase eta)
- CACNA1C (calcium voltage-gated channel subunit alpha1 C)
- KAZN (kazrin, periplakin interacting protein)
- CRACD (capping protein inhibiting regulator of actin dynamics)
- PPIA (peptidylprolyl isomerase A)
- KCNA1 (potassium voltage-gated channel subfamily A member 1)
- KCNAB2 (potassium voltage-gated channel subfamily A regulatory beta subunit 2)
- CFL1 (cofilin 1)
- PCDHGC4 (protocadherin gamma subfamily C, 4)
- FRYL (FRY like transcription coactivator)
- SCN11A (sodium voltage-gated channel alpha subunit 11)
- CTSV (cathepsin V)
- BCL2L1 (BCL2 like 1)
- DRP2 (dystrophin related protein 2)
- LMTK1 (lemur tail kinase 1)
- PRDX2 (peroxiredoxin 2)
- ENO1 (enolase 1)
- OTUD7B (OTU deubiquitinase 7B)
- CKB (creatine kinase B)
- TMSB10 (thymosin beta 10)
- TNS3 (tensin 3)
- PLEKHA4 (pleckstrin homology domain containing A4)
- EXOC7 (exocyst complex component 7)
- LNPEP (leucyl and cystinyl aminopeptidase)
- PIEZO2 (piezo type mechanosensitive ion channel component 2)
- SMTN (smoothelin)
- CTSL (cathepsin L)
- SCG3 (secretogranin III)
- ATF7IP (activating transcription factor 7 interacting protein)
- ANXA2P2 (annexin A2 pseudogene 2)
- TAC1 (tachykinin precursor 1)
- MPZ (myelin protein zero)
- PHACTR2 (phosphatase and actin regulator 2)
- MAL2 (mal, T cell differentiation protein 2)
- SYT9 (synaptotagmin 9)
- EPB41L1 (erythrocyte membrane protein band 4.1 like 1)
- PRX (periaxin)
- HP1BP3 (heterochromatin protein 1 binding protein 3)
- KCNB2 (potassium voltage-gated channel subfamily B member 2)
- PTK2 (protein tyrosine kinase 2)
- STAC (SH3 and cysteine rich domain)
- S100A6 (S100 calcium binding protein A6)
- TMEM184B (transmembrane protein 184B)

Gene list: Cac vs. WT
